Phenotype: increased circulating ghrelin level
Species: Mus musculus
Database: Mouse Genome Informatics, Mammalian Phenotype annotations of single-gene genotypes
Description: greater than the normal blood concentration of the peptide hormone produced mainly by P/D1 cells lining the fundus of the stomach and epsilon cells of the pancreas that normally stimulates hunger and serves as a potent stimulator of growth hormone from the anterior pituitary gland
Identifier: MP:0011612
Synonyms: hyperghrelinaemia; hyperghrelinemia
Parent terms: is a abnormal circulating ghrelin level; is a increased circulating hormone level

Genes whose perturbation gives this phenotype (9):
- Arv1 (ARV1 homolog, fatty acid homeostasis modulator): Arv1<tm1.2Geno>/Arv1<tm1.2Geno> PMID:29491146
- Cort (cortistatin): Cort<tm1Ldl>/Cort<tm1Ldl> PMID:21971153
- Gh (growth hormone): Gh<Sma1>/Gh<Sma1> PMID:14726450
- Gnas (GNAS complex locus): Gnas<tm1Kel>/Gnas<+> PMID:22253771
- Grn (granulin): Grn<tm1.1Aidi>/Grn<tm1.1Aidi> PMID:30271659
- Htr2c (5-hydroxytryptamine (serotonin) receptor 2C): Htr2c<tm1Knk>/Y PMID:19036977
- Snord116 (small nucleolar RNA, C/D box 116 cluster): Snord116<tm1.1Uta>/Snord116<+>
- Sst (somatostatin): Sst<tm1Ute>/Sst<tm1Ute> PMID:21971153
- Trhr (thyrotropin releasing hormone receptor): Trhr<tm1Bau>/Trhr<tm1Bau> PMID:25490146
